Organism: Xenopus tropicalis
Source: Gene Ontology annotations
Aspect: molecular function
Evidence codes: IEA electronic annotation

Genes annotated directly (1):
- dhcr24: enables, IEA

GO term: Delta24-sterol reductase activity
Catalysis of the reaction: NADP+ + 5-alpha-cholest-7-en-3-beta-ol = NADPH + H+ + 5-alpha-cholesta-7,24-dien-3-beta-ol.
Identifier: GO:0050614
Synonyms: D24-sterol reductase activity
Parent terms: is a oxidoreductase activity, acting on the CH-CH group of donors, NAD or NADP as acceptor
